Transcription factor: HSFY2 (heat shock transcription factor Y-linked 2)
Species: Homo sapiens
Database: ChEA3 tissue library, endocrine glands
Content: genes co-expressed with the factor in samples of this tissue

Co-expressed genes (300):
H3-4, PPP1R2B, CXorf51B, RP11-794P6.2, CCDC179, NBPF5P, DDN, ANKRD62P1, RNY4P13, C16orf82, BMS1P3, RP11-84A14.6, BP-2171C21.2, UGT2B17, CTD-2547E10.6, DEFB109A, CALML3, RP11-382B18.5, BMS1P21, TRBV27, RP11-249L12.1, ADAM7, RP11-23J9.6, RP11-402G3.5, RP5-937E21.8,
RP11-96L14.8, MRPL35P3, HCG27, RP11-402G3.3, XXBAC-BPG32J3.20, RP11-403I13.4, RP11-303G3.6, RPSAP41, RP11-343C2.7, SAA2-SAA4, RP3-465N24.5, AC096579.13, ENPP7P4, PPP1R2, CAPN3, RP1-172N19.1, CATSPERZ, PARP4P3, DEFB109D, TUBA3C, CTD-2313N18.7, RP11-495P10.10, SLC25A24P1, TRGV2, RP11-322N21.2,
TEX21P, RP11-369J21.13, RP11-73B2.6, PPP1R2P2, ZNF705EP, TDH, RNASE11, ENPP7P1, RPS21P4, FAM236A, TP53TG3, ZNF705A, CTD-2285G11.1, ENPP7P3, DEFB109B, RP5-905H7.10, LY6L, XX-FW81066F1.2, ADAM5, PRB3, RP11-368M16.7, AC010547.9, RP11-262H14.11, TSSK1B, GUCY2C,
SYNM, RP11-322E11.6, RP11-266K4.1, IFNG, OFD1P6Y, RP11-551L14.8, PPP1R2P1, RP11-645C24.4, ACOT6, PGBD4P3, PFN1P6, GREP1, SPINK7, MCHR2, OR10R2, AC098826.5, OR6E1P, IFITM4P, CDR1, RNF2P1, CH17-472G23.1, RP11-204M4.2, RP11-903H12.5, MIPEPP3, BMS1P4,
RP11-206L10.8, RP11-23J9.7, RPL23AP1, RP11-508N22.9, RP11-746M1.2, RP11-104H15.12, CLDN34, AC090958.5, RP11-141C7.2, PRSS51, KLRA1P, CYP4F25P, RP11-55J15.2, AC092835.2, AC007875.2, RPSAP65, OR2C3, CFAP99, CLEC12B, ATXN3L, PDZK1P1, OR10R3P, AL450992.6, CDIPTOSP, KIZ,
TRPC5OS, RP11-141C7.5, ULK4P1, ZBTB32, MMP12, MT1X, TEX12, ALG1L2, RP11-403F21.4, CD99P1, RP11-451G4.2, TUBA3D, ALX3, AC005779.2, AC009120.3, RP11-123K3.4, BMS1P7, REP15, TRGV3, MBL1P, MICE, RP11-506K19.1, RP11-213G2.1, PFN1P4, ZNF512,
LA16C-306E5.2, AC131097.4, SCAMP1, GS1-259H13.13, PFN1P3, RP11-392E22.5, IL21, ANTXRLP1, HAPSTR1, KIAA0040, SMURF2P1, DNAJB8, RP11-407P15.1, RP11-119D9.4, RP11-403P17.5, ANTXRL, RP11-131M6.1, LDC1P, SPEM1, RP11-236F9.2, RBMY1A1, RP11-248C1.3, PRM2, DEFB131A, AC213203.1,
NBPF4, LILRA3, COCH, CST13P, GS1-600G8.4, ATE1OSP, MGAM2, ZCCHC18, RP11-146B14.1, RP11-27I1.4, CCPG1, MED28P7, AP005242.1, LMAN1L, CTD-2134P3.2, TTC4P1, ZNF518A, RP11-50E11.2, MT1DP, CXorf49, CXorf49B, PCBP2, ATP8A2P1, IDI2, RP11-702H23.2,
VPS11, RNASE4, OR7E101P, FRG2KP, ANKRD18DP, TTC36, XXBAC-BPG181B23.6, C5orf67, RP11-885B4.2, RNASE2, DCAF8L2, GRIP2, ADGRG3, PTCHD3P1, PARGP1, RP11-100G15.10, RP11-77K12.5, RP11-295P9.13, TMEM202, MAL2, ACSM5P1, RP11-553K23.2, DES, ULK4P2, CTD-2666L21.1,
RP11-15B24.3, RP11-408E5.4, HMGB1P35, CMTM2, C1QTNF9B, PLGLB2, ADAD2, RP11-1223D19.2, RP11-611O2.3, FXYD6-FXYD2, AC018804.6, IGHE, RP11-157L3.6, DPYS, KRT89P, RBBP4P2, RP11-1223D19.1, KCNJ10, H3P4, RP11-574E24.3, RP4-777O23.3, RPL23AP51, AC023908.1, CFAP47, AC007272.3,
STAC3, SSPN, AC027682.1, ANOS2P, C1QTNF9, PFN1P10, BOD1L2, OR14A2, STRIP1, UCHL3, PRM1, CASP8AP2, POLDIP2, BP-2189O9.2, SORD2P, GLUD1P2, ERLEC1P1, CTB-161M19.2, VXN, FAM90A26, RP11-815J4.6, RP13-33H18.1, OR6F1, OR7E12P, SUGT1,
TSSK2, RP11-672F9.1, NKAPP1, TMED11P, MRLN, CYP4A26P, ST7, CALHM6, IGKJ2, RP13-210D15.4, AGAP10P, AC007228.8, ANG, RP11-340E6.1, PFN1P8, MRPS31P4, PRIM2, CH17-478G19.2, AKAP4, SUGT1P3, LBX1, RP11-43F13.1, IQCF5, RP13-210D15.9, AC243790.1
